VPS28
Homo sapiens, miEAA, miRTarBase mature

microRNAs (22):
hsa-miR-376c-5p hsa-miR-3911 hsa-miR-147a hsa-miR-1273h-3p hsa-miR-6744-5p hsa-miR-6818-5p hsa-miR-376b-5p hsa-miR-219a-1-3p hsa-miR-644a hsa-miR-3166 hsa-miR-4752 hsa-miR-3174 hsa-miR-1255b-5p hsa-miR-8056 hsa-miR-3691-5p hsa-miR-571 hsa-miR-509-5p hsa-miR-328-3p hsa-miR-1324 hsa-let-7b-5p hsa-miR-4771 hsa-miR-1255a
